Gene set: Fraser syndrome
Species: Homo sapiens
Database: Enrichr library Rare Diseases AutoRIF Gene Lists
Set type: genes associated with a disease
Resource: https://amp.pharm.mssm.edu/geneshot/

Genes (280):
CD34, MAP9, FREM2, IFIH1, TCTN1, CYP2D6, SARS1, ALDH7A1, NDN, HSP90AA1, PRKN, FXR2, EGFR, TIMP1, FOXP2, CD4, SARAF, AKT1, MN1, FEV, HSD17B2, CYP19A1, PDGFC, IFT54, COIL,
MEN1, MOK, PCM1, INTU, PAPPA, TNF, TMEM107, NTS, PIP, SALL1, TRH, MALL, LDLR, MARCO, DISC1, APC, CFP, CDKL5, EED, PIK3CA, LPL, EHMT1, ATP2A2, SIX2, RAB8A,
SCN8A, LTA, GHR, FBN1, SMAD4, TGFB1, CDK5, POMC, CAST, HPS5, BBS4, ADAM12, TAF6, FBLN1, CRH, OCA2, GRIP1, TMEM231, CAPS, CD40, WDPCP, LMX1B, SQSTM1, MAS1, SHBG,
DMD, HMCN2, PTEN, IFT27, HOXD11, SCT, PRND, HBA1, SLA2, NEDD4, CYP11B2, GTF2I, MSX2, CEP20, C2, MSH6, IGHMBP2, CLDN5, CXCL2, CDKL2, C7, C3, SCN5A, GDNF, GPI,
S100A4, TNFRSF11A, THBS1, DOLK, FMR1, HMCN1, IFT22, ERP29, CDKL1, FURIN, RPGRIP1L, EZH2, BRCA1, TG, MAGEL2, PAPPA2, ABO, FRMD5, PALM, PITX2, HSBP1, TLE5, PKP2, CDA, IFT57,
ITGA8, CRP, NMS, KIAA0753, SPRY1, BMP4, TNFRSF11B, CYBB, ADIPOQ, HLA-B, TREX1, FRY, FGF10, STAR, INPP5E, TMEM138, SDHA, POLL, IGFBP3, MSC, STRADA, SMS, FAM161A, PSMC5, PDIA3,
PLAA, PPARGC1B, RHO, NGF, SCARB2, PVR, GATA4, RPGRIP1, RIOX2, PGD, MAL, ERG, PTER, NIPBL, RP1, ITCH, F2, IVL, LAMP2, KCNH2, ADA, POLE, IGF2, KIT, APOE,
LAMP1, C6, GLA, PPARGC1A, GJB6, ECHS1, GJB2, PLA2G7, PDF, PKHD1, BDNF, VCP, SACS, TLR5, CASP3, PTH, UBC, NSD1, MIP, FREM3, MUSK, GREM1, BRCA2, NPHP1, SMCHD1,
SCAP, KIF2A, VIP, STX2, FOXC1, ARL13B, STRA6, MKKS, FREM1, CEP290, CDKN2A, OFD1, BMP8B, CAD, FLT3, NPHP4, PGF, KIAA0586, FGG, CA11, PIGG, CYP11B1, CYP17A1, MGP, TNFSF11,
EYA1, SLC45A2, INA, IL6, FXR1, CBLIF, TMEM17, LMO2, VWA2, B9D1, CELSR2, GALE, HP, NKX2-5, TNXB, OSM, PRNP, CYS1, GAN, GFAP, ARL6, BAD, C5, CPLANE1, NAV1,
MGAM, CBS, SCARB1, AFP, KCNJ2, GLUD1, MTOR, C2CD3, CDK4, RET, RP1L1, VWF, LPA, FLT1, SCD, CDKL3, ECD, PGC, NPY, RIDA, WASL, RAB28, MSN, BBS7, CHAT,
FRAS1, MKS1, SCN1A, BBS1, ARC
